Organism: Homo sapiens
Source: Comparative Toxicogenomics Database

Marker or mechanism genes (19):
- APOE (apolipoprotein E): PMID 19738398
- CACNA2D2 (calcium voltage-gated channel auxiliary subunit alpha2delta 2): PMID 27798183
- DNMT1 (DNA methyltransferase 1): PMID 21532572
- ERCC6 (ERCC excision repair 6, chromatin remodeling factor): PMID 25440059
- GSDME (gasdermin E): PMID 21782914
- LMX1A (LIM homeobox transcription factor 1 alpha): PMID 29971487
- MIR96 (microRNA 96): PMID 19363478, 19363479
- MSRB3 (methionine sulfoxide reductase B3): PMID 21782914
- PCDH15 (protocadherin related 15): PMID 30029624
- RPGR (retinitis pigmentosa GTPase regulator): PMID 12920075
- SH3PXD2B (SH3 and PX domains 2B): PMID 19669234
- SLC26A4 (solute carrier family 26 member 4): PMID 22116360, 29320412
- SLC26A5 (solute carrier family 26 member 5): PMID 34273409
- SLC29A3 (solute carrier family 29 member 3): PMID 20140240
- SLC33A1 (solute carrier family 33 member 1): PMID 22243965
- STAT1 (signal transducer and activator of transcription 1): PMID 20712533
- TJP2 (tight junction protein 2): PMID 21782914
- TLR4 (toll like receptor 4): PMID 21148032
- USH1G (USH1 protein network component sans): PMID 30029624

Therapeutic target genes (3):
- SOD1 (superoxide dismutase 1): PMID 11474137
- NTF3 (neurotrophin 3): PMID 18024279
- BCL2L1 (BCL2 like 1): PMID 17697574

Disease: Hearing Loss
Identifier: MESH:D034381
